# positive regulation of mitotic metaphase/anaphase transition

Organism: Candida dubliniensis CD36
Source: Gene Ontology annotations
Aspect: biological process
Evidence codes: IEA electronic annotation

Any process that activates or increases the frequency, rate or extent of the cell cycle process in which a cell progresses from metaphase to anaphase during mitosis, triggered by the activation of the anaphase promoting complex by Cdc20/Sleepy homolog which results in the degradation of Securin.

Genes annotated directly: acts upstream of or within, IEA (4):
SDS22, CDC28, CDC5, UBC4

Further genes annotated to more specific terms (3):
CD36_60210, RTS1, GLC7

Identifier: GO:0045842
Synonyms: up regulation of mitotic metaphase/anaphase transition; up-regulation of mitotic metaphase/anaphase transition; upregulation of mitotic metaphase/anaphase transition
Parent terms: is a regulation of mitotic metaphase/anaphase transition; is a positive regulation of mitotic nuclear division; is a positive regulation of mitotic sister chromatid separation; is a positive regulation of mitotic cell cycle phase transition; is a positive regulation of metaphase/anaphase transition of cell cycle
Regulates: positively regulates metaphase/anaphase transition of mitotic cell cycle
Child terms with annotated genes: negative regulation of mitotic spindle assembly checkpoint signaling (3)
